Structure: endocrine pancreas
Species: Danio rerio
Database: Alliance of Genome Resources curated wild-type expression
Description: The zebrafish endocrine pancreas is an compound organ component composed of small groups of islet cells that are distributed throughout the exocrine pancreas.  The islet cells produce insulin, glucagon and somatostatin.
Identifier: ZFA:0001260
Parent terms: is a anatomical entity; is a compound organ component; part of pancreas
Child terms with annotated genes: pancreatic D cell (9); islet (12)
Aspect: zebrafish anatomy

Genes expressed here (43):
- pdlim4 (PDZ and LIM domain 4): (Hatching:Long-pec, RNA in situ) PMID:17045553
- pthlha (parathyroid hormone-like hormone a): (Larval:Protruding-mouth, RNA in situ) PMID:22761277
- gcga (glucagon a): (Hatching:Long-pec, RNA in situ) PMID:18234725; (Hatching:Long-pec, RNA in situ) PMID:26392552; 5 more
- arxa (aristaless related homeobox a): (Hatching:Long-pec, RNA in situ) PMID:23518338
- ghrl (ghrelin and obestatin prepropeptide): (Larval:Protruding-mouth, RNA in situ) PMID:20177065; (Hatching:Pec-fin, RNA in situ) PMID:32867764
- rpl36a (ribosomal protein L36A): (Larval:Day 5, RNA in situ) PMID:23697888
- neurod1 (neuronal differentiation 1): (Hatching:Long-pec, RNA in situ) PMID:19759004; (Larval:Day 5, RT-PCR) PMID:19500567; 5 more
- nkx2.2a (NK2 homeobox 2a): (Hatching:Long-pec, RNA in situ) PMID:19759004; (Hatching:Long-pec, RNA in situ) PMID:17335795; 4 more
- angptl4 (angiopoietin like 4): (Larval:Days 7-13, RNA in situ) PMID:22479192; (Larval:Day 6, RNA in situ) PMID:22479192
- dre-mir-375-1 (microRNA 375-1): (Hatching:Long-pec, RNA in situ) PMID:17676975; (Larval:Protruding-mouth, RNA in situ) PMID:17676975; 1 more
- sst2 (somatostatin 2): (Larval:Protruding-mouth, RNA in situ) PMID:17676975; (Larval:Protruding-mouth, RNA in situ) PMID:17945029
- kcnj8 (potassium inwardly rectifying channel subfamily J member 8): (Hatching:Long-pec, RNA in situ) PMID:34558132; (Larval:Protruding-mouth, RNA in situ) PMID:34558132
- mlnl (motilin-like): (Hatching:Pec-fin, RNA in situ) PMID:32867764
- mnx2a (motor neuron and pancreas homeobox 2a): (Larval:Protruding-mouth, RNA in situ) PMID:15063174; (Hatching:Pec-fin, RNA in situ) PMID:15063174; 2 more
- hhex (hematopoietically expressed homeobox): (Hatching:Long-pec, RNA in situ) PMID:18776143; (Hatching:Long-pec, RNA in situ) PMID:22313811; 2 more
- pdlim7 (PDZ and LIM domain 7): (Hatching:Long-pec, RNA in situ) PMID:17937393
- pax6b (paired box 6b): (Larval:Protruding-mouth, RNA in situ) PMID:23518338; (Hatching:Long-pec, RNA in situ) PMID:18485195
- pdlim5a (PDZ and LIM domain 5a): (Hatching:Long-pec, RNA in situ) PMID:17937393
- sec13 (SEC13 homolog, nuclear pore and COPII coat complex component): (Larval:Day 5, immunohistochemistry) PMID:22609279
- isl1a (ISL LIM homeobox 1a): (Hatching:Long-pec, RNA in situ) PMID:23518338; (Hatching:Long-pec, RNA in situ) PMID:17676975; 4 more
- nkx6-2 (NK6 homeobox 2): (Hatching:Long-pec, RNA in situ) PMID:32867764
- rnasel1 (ribonuclease like 1): (Adult, RNA in situ) PMID:18852033
- pdlim1 (PDZ and LIM domain 1 (elfin)): (Hatching:Long-pec, RNA in situ) PMID:17045553
- pdlim3a (PDZ and LIM domain 3a): (Hatching:Long-pec, RNA in situ) PMID:17045553
- dre-mir-375-2 (microRNA 375-2): (Larval:Protruding-mouth, RNA in situ) PMID:17676975; (Larval:Day 5, RNA in situ) PMID:17676975; 1 more
- ins (preproinsulin): (Larval:Protruding-mouth, RNA in situ) PMID:22609279; (Larval:Protruding-mouth, RNA in situ) PMID:20961855; 88 more
- prss1 (serine protease 1): (Larval:Protruding-mouth, RNA in situ) PMID:24530296
- fgfr1a (fibroblast growth factor receptor 1a): (Larval:Day 5, RNA in situ) PMID:23484013
- neurog3 (neurogenin 3): (Larval:Day 5, RT-PCR) PMID:19500567; (Adult, RT-PCR) PMID:19500567; 1 more
- slc2a2 (solute carrier family 2 member 2): (Larval:Protruding-mouth, RNA in situ) PMID:25294126; (Larval:Day 5, RNA in situ) PMID:25294126
- gip (gastric inhibitory polypeptide): (Adult, immunohistochemistry) PMID:19793957
- limk2 (LIM domain kinase 2): (Hatching:Long-pec, RNA in situ) PMID:17300993
- sst1.1 (somatostatin 1, tandem duplicate 1): (Hatching:Long-pec, RNA in situ) PMID:18234725
- ca5a (carbonic anhydrase 5a): (Larval:Protruding-mouth, RNA in situ) PMID:22745834; (Hatching:Long-pec, RNA in situ) PMID:22745834
- pdx1 (pancreatic and duodenal homeobox 1): (Larval:Protruding-mouth, immunohistochemistry) PMID:17259985; (Larval:Protruding-mouth, RNA in situ) PMID:29203233; 2 more
- rpl23a (ribosomal protein L23a): (Larval:Day 5, RNA in situ) PMID:23697888
- actb1 (actin, beta 1): (Larval:Days 7-13, RT-PCR) PMID:19500567; (Adult, RT-PCR) PMID:19500567; 1 more
- prox1a (prospero homeobox 1a): (Larval:Protruding-mouth, immunohistochemistry) PMID:17259985; (Larval:Day 4, immunohistochemistry) PMID:19631206; 1 more
- sec31a (SEC31 homolog A, COPII coat complex component): (Larval:Day 5, immunohistochemistry) PMID:22609279
- septin15 (septin 15): (Larval:Day 4, immunohistochemistry) PMID:27114183
- rab3da (RAB3D, member RAS oncogene family, a): (Hatching:Long-pec, RNA in situ) PMID:30504219
- limk1a (LIM domain kinase 1a): (Hatching:Long-pec, RNA in situ) PMID:17300993
- mnx1 (motor neuron and pancreas homeobox 1): (Hatching:Long-pec, RNA in situ) PMID:21360790; (Hatching:Long-pec, RNA in situ) PMID:21925490

Further genes annotated to more specific terms (12):
cdx1b cdx4 dkk3b fhl1b foxa2 gck lamc2 map3k15 nmba slc7a7 tcf7l2 tnfa
